GO term: tRNA-uracil-4 sulfurtransferase activity
Species: Escherichia coli K-12
Database: Gene Ontology annotations
Description: Catalyzes the reaction: ATP + [ThiI sulfur-carrier protein]-S-sulfanyl-L-cysteine + uracil in tRNA + 2 reduced ferredoxin [iron-sulfur] cluster = AMP + diphosphate + 4-thiouracil in tRNA + [ThiI sulfur-carrier protein]-L-cysteine + 2 oxidized ferredoxin [iron-sulfur] cluster.
Identifier: GO:0140741
Synonyms: tRNA U4 sulfurtransferase; tRNA uracil 4 sulfurtransferase; tRNA uracil 4-sulfurtransferase
Parent terms: is a sulfurtransferase activity; is a catalytic activity, acting on a tRNA
Aspect: molecular function
Evidence codes: IEA electronic annotation

Genes annotated directly (1):
- thiI (tRNA uridine 4-sulfurtransferase): enables, IEA
